Relations of Homo sapiens LRRC4 in MSigDB transcription factor motif sets, through Pathway Commons

LRRC4 has its expression controlled by EGR4; GATA1; LHX3; LMO2; MAZ; MEF2A; PRRX2; SP1; SREBF1; VSX1; YY1.